Organism: Homo sapiens
Source: Harmonizome dataset DisGeNET Gene-Phenotype Associations
Set type: phenotype
Association: gene-phenotype associations curated from genetic association studies
Measurement: genetic association by data aggregation from genome-wide association and other genetic association studies

Genes (11):
- BRAF (B-Raf proto-oncogene, serine/threonine kinase)
- CCDC6 (coiled-coil domain containing 6)
- CD274 (CD274 molecule)
- CEBPA (CCAAT enhancer binding protein alpha)
- DMP1 (dentin matrix acidic phosphoprotein 1)
- F9 (coagulation factor IX)
- MYC (MYC proto-oncogene, bHLH transcription factor)
- NTRK1 (neurotrophic receptor tyrosine kinase 1)
- PTCH1 (patched 1)
- RET (ret proto-oncogene)
- TAS2R38 (taste 2 receptor member 38)

Set: Neoplasms, Radiation-Induced
Link: https://www.disgenet.org/browser/0/1/0/C0027666
